Gene list: SAS
Species: Homo sapiens
Database: Enrichr library DepMap WG CRISPR Screens Sanger CellLines 2019
Set type: genes whose CRISPR knockout reduces the fitness of a cancer cell line
Resource: https://depmap.org/

Genes (436):
AASDHPPT, ACIN1, ACO2, ACSL3, ACTB, ACTR3, ACTR8, ADAR, AGAP6, AGR3, AIFM1, AIRIM, AKTIP, ALG10, ALG13, ANKMY2, ARPC3, ASCC3, ASH2L, ATAD5, ATP5F1B, ATP5F1C, ATP5ME, ATP5MGL, ATP5MJ,
ATP5PD, ATP5PF, ATP5PO, AURKAIP1, BDP1, BLM, BNIP3, BOLA3, BRI3, BUD13, C1D, C2orf76, C6orf89, CCDC86, CCNB1, CDIPT, CDK2, CEACAM8, CENPT, CEP192, CEP85, CHD1, CIAO2A, CLASRP, CLCC1,
CLPB, CMTR1, CNGA1, CNOT9, COA5, COIL, COMMD3, COMMD8, COPS3, COQ2, COQ4, COX10, COX19, COX20, COX4I1, COX5A, COX6B1, COX7C, COXFA4, CRIPT, CRIPTO, CRLS1, CSTF1, CTAGE9, CTC1,
CYB5B, CYCS, CYP3A43, DCP2, DDX3X, DDX42, DEFB129, DEFB4A, DHPS, DHX30, DHX33, DIS3, DNAJA1, DNAJC11, DNM1L, DNMT1, DOHH, DPAGT1, DPY30, E4F1, EAF1, EBPL, ECSIT, EEF1G, EFR3A,
EGFR, EIF3H, ELOF1, ELP2, ELP5, ELP6, EMC3, EMC7, ERLN, ETFRF1, EXOSC1, FAM133A, FAM133B, FARS2, FBXO42, FCER1A, FDXR, FECH, FIS1, FTSJ3, GAB1, GABPB1, GAR1, GCSH, GEMIN2,
GFER, GFM1, GLE1, GPATCH1, GPHRA, GPHRB, GRIN2B, GSTT2B, GTF2H2, GTF2H3, GTF3C3, GTF3C4, GTF3C5, H2AC12, H2BC21, HCCS, HEPN1, HIGD2A, HIKESHI, HNRNPA3, HNRNPM, HSCB, HSD17B10, HSPA13, HYOU1,
ICE2, IDH3A, IL6ST, ING3, INO80B, INTS5, IQCB1, ISCA1, ISCA2, ISYNA1, JAK1, KANSL1, KDM8, KRTAP12-4, KRTAP4-7, KRTAP5-3, KRTAP5-8, LAGE3, LARS2, LCE5A, LENG8, LGALS9C, LLPH, LRRC37A3, LTF,
LUC7L2, LYRM2, MAD2L1BP, MAGED4B, MAPK1, MARS2, MBTPS1, MBTPS2, MED12, MED26, MED29, METAP1, MIOS, MIS18A, MIS18BP1, MIX23, MLST8, MMGT1, MMS19, MPPE1, MPRIP, MRE11, MRPL10, MRPL11, MRPL17,
MRPL18, MRPL23, MRPL28, MRPL30, MRPL33, MRPL37, MRPL38, MRPL39, MRPL41, MRPL45, MRPL46, MRPL50, MRPL54, MRPL55, MRPL58, MRPS11, MRPS12, MRPS18A, MRPS18C, MRPS27, MRPS33, MRPS34, MRPS35, MRPS5, MRPS6,
MTG2, MTIF2, MTPAP, MTRF1L, MYL12A, NACA, NACA2, NAE1, NARS2, NASP, NDOR1, NDUFA1, NDUFA11, NDUFA13, NDUFA5, NDUFA6, NDUFA8, NDUFAB1, NDUFAF4, NDUFAF5, NDUFAF8, NDUFB1, NDUFB10, NDUFB4, NDUFB5,
NDUFB6, NDUFB7, NDUFB8, NDUFC2, NDUFS2, NDUFS5, NDUFS8, NDUFV1, NDUFV2, NFYB, NOC3L, NOP53, NOP9, NRBF2, NSMCE1, NSMCE2, NSMCE3, NSMCE4A, NUCKS1, NUMA1, NXF2, NXT1, OGDH, OIP5, OLA1,
ORC3, OTUD5, OXA1L, PABIR1, PAF1, PAPOLA, PARS2, PDCL2, PDSS1, PERP, PEX13, PFDN1, PGK1, PIK3C3, PIK3R4, PNKP, POLR1D, POLR1E, POLR1G, POLR2M, POLRMT, POT1, POU2F1, POU5F1, PPAT,
PPIL1, PPP1CA, PPP1R15B, PPP2CA, PPP2R3C, PRCC, PRDM10, PRKACA, PRKRIP1, PSMC5, PSMG2, PTMS, PTP4A1, PYURF, QRSL1, RAB6A, RAB7A, RARS2, RASGRP2, RBBP7, RFC1, RGPD1, RGS13, RING1, RMI1,
RPP25L, RPS19BP1, RRAGA, RRAGC, RTCB, RTEL1, RTN4IP1, RTRAF, RTTN, RWDD4, SAFB, SARS2, SART1, SASS6, SCAP, SCGB1C1, SDHD, SEC61B, SEC63, SHQ1, SINHCAF, SLC25A26, SLC25A40, SLC39A10, SLC4A7,
SLIRP, SNAP23, SNRNP48, SNRPC, SNX6, SOD2, SPANXN2, SPANXN4, SPCS1, SRP14, SRP72, SRPRB, STN1, SUGT1, SUPT4H1, SURF6, TAF2, TAF8, TAFAZZIN, TAMM41, TARS2, TDG, TEFM, TELO2, TFAM,
TFB2M, THG1L, TIMM17A, TIMM23, TIMM29, TIMM50, TIPARP, TM2D2, TMEM167A, TMEM242, TMSB15A, TNP1, TOE1, TOMM20, TPRKB, TRIM48, TRIM49, TRPM7, TUBB4B, TUFM, TYMS, UBA3, UBA6, UBE2H, UBE2S,
UBR5, UCHL5, UQCRC2, UQCRH, URM1, UROD, USP1, USP7, VBP1, VGLL3, VHL, VMA21, VPS13D, VPS29, VTI1B, WAC, WDR48, WDR55, WDR7, WDR73, WDR83, XAGE3, XRN1, YAP1, YME1L1,
YWHAE, YY1, ZBTB41, ZC3H18, ZFAND5, ZMAT2, ZMAT5, ZNF431, ZNF705D, ZNF98, ZRSR2
